Organism: Macaca mulatta
Source: Gene Ontology annotations
Aspect: molecular function
Evidence codes: IEA electronic annotation

Genes annotated directly (2):
- LPCAT1 (lysophosphatidylcholine acyltransferase 1): enables, IEA
- LPCAT2 (lysophosphatidylcholine acyltransferase 2): enables, IEA

GO term: plasmalogen synthase activity
Catalysis of the reaction: 1-O-(1Z-alkenyl)-sn-glycero-3-phosphocholine + an acyl-CoA = 1-O-(1Z-alkenyl)-2-acyl-sn-glycero-3-phosphocholine + CoA.
Identifier: GO:0047159
Parent terms: is a acyltransferase activity, transferring groups other than amino-acyl groups
